Organism: Homo sapiens
Source: LncTarD

Negatively regulated targets (2):
- CDKN2B (cyclin dependent kinase inhibitor 2B): Pancreatic cancer, histone modification, apoptosis process(-);cell proliferation(+); PMID 27644252
- KLF2 (KLF transcription factor 2): Pancreatic cancer, histone modification, apoptosis process(-);cell proliferation(+); PMID 27644252

Targets, other relation (2):
- EZH2 (enhancer of zeste 2 polycomb repressive complex 2 subunit): Pancreatic cancer, interact with protein, apoptosis process(-);cell proliferation(+); PMID 27644252
- KDM1A (lysine demethylase 1A): Pancreatic cancer, interact with protein, apoptosis process(-);cell proliferation(+); PMID 27644252

Regulator (lncRNA or gene): IRAIN (IGF1R antisense imprinted non-protein coding RNA)
